# retinitis pigmentosa 105

Organism: Rattus norvegicus
Source: Alliance of Genome Resources disease annotations
Evidence codes: IEA electronic annotation

A retinitis pigmentosa that is charaterized by onset of night blindness and/or loss of peripheral vision in adolescence and that has material basis in heterozygous mutation in the RNU6-8 gene on chromosome 14q12.

Associated genes (1):
- Rnu6-8 (RNA, U6 small nuclear 8): implicated via orthology, IEA based on RNU6-8 (Hsa)

Identifier: DOID:0051096
Parent terms: is a autosomal dominant disease; is a retinitis pigmentosa
